Organism: Homo sapiens
Source: Enrichr library PFOCR Pathways 2023
Set type: genes read from a pathway figure of a published paper
Resource: https://pfocr.wikipathways.org/

Genes (11):
YY1 CDK4 TWIST1 BMI1 MDM2 EZH2 MYC DHFR TBX2 JUNB TBX3

Gene set: PMC4790586 F1
Study: PMC4790586
